microRNA set: pyruvate biosynthetic process (GO:0042866)
Species: Mus musculus
Database: miEAA, GO Annotations indirect mature

microRNAs (3):
mmu-miR-122-5p, mmu-miR-124-3p, mmu-miR-140-5p
